Organism: Sus scrofa
Source: Gene Ontology annotations
Aspect: biological process
Evidence codes: IBA biological aspect of ancestor; IEA electronic annotation; ISS sequence or structural similarity

Genes annotated directly (1):
- KIT (KIT proto-oncogene, receptor tyrosine kinase): involved in, ISS

Genes annotated directly: involved in, IEA (4):
PKD1, NPR2, NKX2-6, FOXF1

Genes annotated directly: involved in, IBA (4):
CDX2, NIPBL, CDX4, CDX1

Further genes annotated to more specific terms (33):
- CCDC40 (coiled-coil domain 40 molecular ruler complex subunit)
- SFRP5 (secreted frizzled related protein 5)
- RARB (retinoic acid receptor beta)
- SIX2 (SIX homeobox 2)
- RARRES2 (retinoic acid receptor responder 2)
- NPHP3 (nephrocystin 3)
- CBFA2T2 (CBFA2/RUNX1 partner transcriptional co-repressor 2)
- IL6ST (interleukin 6 cytokine family signal transducer)
- SOX17 (SRY-box transcription factor 17)
- PDGFRA (platelet derived growth factor receptor alpha)
- PERCC1 (proline and glutamate rich with coiled coil 1)
- PKDCC (protein kinase domain containing, cytoplasmic)
- EDNRB (endothelin receptor type B)
- ARX (aristaless related homeobox)
- DNAAF1 (dynein axonemal assembly factor 1)
- TCF21 (transcription factor 21)
- SMO (smoothened, frizzled class receptor)
- CXCL8 (C-X-C motif chemokine ligand 8)
- TNF (tumor necrosis factor)
- SOX10 (SRY-box transcription factor 10)
- YAP1 (Yes1 associated transcriptional regulator)
- WNT11 (Wnt family member 11)
- SRC (SRC proto-oncogene, non-receptor tyrosine kinase)
- STRA6 (signaling receptor and transporter of retinol STRA6)
- SOX11 (SRY-box transcription factor 11)
- TGFB2 (transforming growth factor beta 2)
- CHRD (chordin)
- FOXE1 (forkhead box E1)
- ID2 (inhibitor of DNA binding 2)
- DACT1 (dishevelled binding antagonist of beta catenin 1)
- KCNQ1 (potassium voltage-gated channel subfamily Q member 1)
- EPHB3 (EPH receptor B3)
- PTK6 (protein tyrosine kinase 6)

GO term: digestive tract development
The process whose specific outcome is the progression of the digestive tract over time, from its formation to the mature structure. The digestive tract is the anatomical structure through which food passes and is processed.
Identifier: GO:0048565
Parent terms: is a tube development; is a animal gross anatomical part developmental process; part of digestive system development
Child terms with annotated genes: ectodermal digestive tract development (1); midgut development (2); enteric smooth muscle cell differentiation (1); digestive tract morphogenesis (16); embryonic digestive tract development (14); pharynx development (3); intestinal epithelial cell differentiation (7); hindgut development (1); stomach development (2); determination of digestive tract left/right asymmetry (3)
